Vps55/Vps68 complex
Canis lupus familiaris, Gene Ontology annotations

A membrane-associated protein complex that is required for a late stage of endosomal transport. In budding yeast, this complex consists of Vps55p and Vps68p proteins.

Identifier: GO:0034424
Parent terms: is a membrane protein complex; part of endosome membrane
Aspect: cellular component
Evidence codes: IBA biological aspect of ancestor

Genes annotated directly (2):
- A0A8I3S365: part of, IBA
- TMEM50A (transmembrane protein 50A): part of, IBA
